Organism: Gallus gallus
Source: Gene Ontology annotations
Aspect: molecular function
Evidence codes: IBA biological aspect of ancestor; IDA direct assay; IEA electronic annotation

Genes annotated directly (4):
- CD44 (CD44 molecule): enables, IEA; IBA
- IMPG1 (interphotoreceptor matrix proteoglycan 1): enables, IDA PMID:18466325
- IMPG2 (interphotoreceptor matrix proteoglycan 2): enables, IBA; IEA
- LYVE1 (lymphatic vessel endothelial hyaluronan receptor 1): enables, IEA; IBA

Genes annotated directly: enables, IEA (17):
ACAN, BCAN, C1QBP, CEMIP, HAPLN1, HAPLN2, HAPLN3, HAPLN4, HMMR, HYAL2, ITIH2, NCAN, STAB1, STAB2, SUSD5, TNFAIP6, VCAN

GO term: hyaluronic acid binding
Binding to hyaluronic acid, a polymer composed of repeating dimeric units of glucuronic acid and N-acetyl glucosamine.
Identifier: GO:0005540
Synonyms: hyaluronan binding
Parent terms: is a carboxylic acid binding
